# NR3C2

Organism: Homo sapiens
Source: miEAA, miRTarBase mature

microRNAs (8):
hsa-miR-148b-3p, hsa-miR-19b-3p, hsa-miR-124-3p, hsa-miR-135a-5p, hsa-miR-548i, hsa-miR-335-5p, hsa-miR-944, hsa-miR-301b-3p
